# CHEMOTHERAPY

Organism: Homo sapiens
Source: DGIdb

Targets (9):
- ABL1 (ABL proto-oncogene 1, non-receptor tyrosine kinase): CIViC
- BRAF (B-Raf proto-oncogene, serine/threonine kinase): CIViC
- ERBB2 (erb-b2 receptor tyrosine kinase 2): CIViC
- FLT3 (fms related receptor tyrosine kinase 3): CIViC
- KRAS (KRas proto-oncogene, GTPase): CIViC
- NRAS (NRAS proto-oncogene, GTPase): CIViC
- PDGFRB (platelet derived growth factor receptor beta): CIViC
- PIK3CA (phosphatidylinositol-4,5-bisphosphate 3-kinase catalytic subunit alpha): CIViC
- TP53 (tumor protein p53): CIViC
